Organism: Mus musculus
Source: miEAA, GO Annotations indirect mature

microRNAs (11):
mmu-let-7b-5p, mmu-miR-335-3p, mmu-miR-149-5p, mmu-miR-760-3p, mmu-miR-30e-5p, mmu-miR-344g-3p, mmu-miR-3470a, mmu-miR-1962, mmu-miR-485-5p, mmu-miR-879-5p, mmu-miR-129-5p

microRNA set: paramesonephric duct development (GO:0061205)
